Phenotype: decreased replication fork stalling during cellular response to DNA damage
Species: Schizosaccharomyces pombe
Database: PomBase single-locus phenotype annotations
Description: A cellular process phenotype observed in the vegetative growth phase of the life cycle in which replication forks stall at a lower frequency in mutant cells than in wild type during a cellular response to DNA damage.
Identifier: FYPO:0006242
Synonyms: decreased frequency of replication fork stalling during cellular response to DNA damage; decreased replication fork stalling during cellular response to DNA damage during vegetative growth; reduced replication fork stalling during cellular response to DNA damage
Parent terms: is a abnormal mitotic DNA replication

Genes whose perturbation gives this phenotype (1):
- cds1 (replication checkpoint kinase cds1): cds1delta (deletion, Other) PMID:28806726
